TIGD3 (tigger transposable element derived 3)
Homo sapiens, ChEA3 tissue library, ovary

Content: genes co-expressed with the factor in samples of this tissue

Co-expressed genes (300):
IL40, CTRB2, HSPB9, AC000077.2, RP11-542C16.2, RP11-109P14.2, TSGA10IP, ACP7, BRD7P6, AC017104.4, RP11-12M9.3, CEACAMP11, RPS4XP4, LMAN1L, GS1-388B5.4, NEU2, DNM1P30, RP11-96L14.8, IPPKP1, RP11-475I24.7, RP11-440I14.4, RP1-20N18.4, SPMIP9, PES1P1, RP11-497J7.2,
RP11-528A10.1, OR8A2P, ABCD1P4, FAM222A, RP11-349A22.2, OR11Q1P, RP11-74E24.2, OR4K3, RABEPKP1, OPN1MW, MTCO1P54, PSMC1P6, AC079781.8, MTCYBP11, TPT1P12, OR5L1, KRT19P3, RP4-614C10.5, EIF4BP8, NACA2, ASS1P4, ANKRD54P1, OR6N1, ABC7-481722F1.1, RP11-640N20.6,
RP11-261C10.7, ARL2BPP3, RP11-30M20.1, CHRNA3, HSDL1, AC020983.5, RP11-356O24.1, RP11-545A16.3, KCNK16, RP11-552J9.14, CTD-2550O8.7, PPP1R26P4, DUX4L34, FKBP4P7, RP11-402P6.9, RP4-791K14.2, RP11-298C3.2, GRIN1, IGSF21, AC125238.3, BRINP1, RP11-529H20.3, RBPMS2P1, AC090283.3, RCC2P5,
BNIP3P20, H2BC16P, ERICH4, ARHGAP36, RP11-434I12.5, CACNG2, RP11-1166P10.6, LRIT2, FAM186B, LYPLA2P2, MICOS10-NBL1, RP11-167N4.5, TPRN, SLC25A1P3, RP5-988G15.1, TUBBP6, CNPY4, AC004899.3, TMEM74B, RP11-798K23.3, RPL26P19, MAPK8IP2, ADH5P3, AMZ2P1, PABPC1P13,
RPL19P20, PSAT1P4, POLR2J4, RP11-292B8.2, RP11-81A22.5, MRPL9P1, FTLP10, PLN, PCGF6, IGKV1D-12, PPP6R1, UBE2QL1, RP11-345J4.3, MAPK14, FAM234A, FCER2, AC068491.3, TSPY5P, RPL7P22, HSFX2, DNAAF6, GS1-590J6.2, LARP1BP2, RP11-390K5.1, RP11-820K3.2,
EIF4A2P5, ZKSCAN7, HOXC4, LPAR5, UNGP3, PKD2, BPIFA3, RP11-638L3.4, AC064836.3, DLGAP4, OR8B3, OR1F12P, RP11-347C12.3, FAM24A, KRT80, RPGR, TRGV9, CH17-125A10.1, PROKR1, RAB15, TMBIM7P, DAGLA, UPK2, KLK2, NOTO,
HAND2, NANOGP7, NARS1P2, RP11-76E16.2, C22orf15, TAAR8, NLK, GPRC5D, RP11-128B16.5, OR4F16, OR4F29, ALG1L2, RAB5B, ALOXE3, AUH, OR4A21P, FOXA1, RBM8B, AC002985.3, RP3-382I10.3, CD300LG, CDH26, RP11-402L1.12, CERKL, ZBTB4,
ZGPAT, PRAMENP, AP1B1, LTO1, RP11-214N16.2, SHH, ST8SIA3, AC136289.1, RLN1, RP11-10D7.5, ST3GAL1P1, HEYL, C5AR2, ARID5A, RNF113B, RPL5P1, RPL34P26, RAD54L2, YBX1P4, CATIP, PRSS40A, LRRC74BNL, REG4, KRT18P16, TMEM235,
FRMD3, TRIM56, METRNL, DUSP28, CDCP2, CTB-60B18.23, OR9G9, HRH2, COMMD5, HEXIM1, CEACAM19, RP11-434D2.9, A4GALT, CALCOCO2, RP11-73M18.11, RP11-644F5.15, PRUNE1P1, CTD-2272G21.2, DDX3P3, RP3-359N14.1, RP11-164C12.1, RP11-54D18.2, PRR9, RNFT2, E2F1,
HOXC6, SNTG1, IQCE, FOXD4L6, PPARGC1B, INKA2, RP11-56P9.10, BLACE, SYBU, GARIN5A, CCL15, SLC25A44, RP11-56P9.8, TRIM61, R3HCC1, ABC7-42418200C9.1, RP11-86K22.1, CH17-60O17.7, FMN1, POMZP3, HMGB1P5, PLEKHD1, EPHA6, TMIE, SALL4P2,
RP11-566K19.9, CAMK2B, RPS2P24, ZSWIM7, MGC2752, TRADD, PPFIBP2, TRIM26, CENPB, IGKV2OR22-4, TNR, CAPN15, RP11-561C5.4, TIMM9, TSLIG3B, AGAP13P, IGSF1, RWDD4P1, PRKACA, NAA10, NMUR1, SOST, FEZ1, ZNF677, ETV7,
BCAT2, TMEM191B, LHX5, CRX, HSPA8P5, TBCAP3, MAP3K11, FAM74A4, TCEA1P3, PHLDB3, CCNB3P1, MEF2A, LYSMD4, PGGT1BP1, UBQLN2, CPLX1, CTA-351J1.1, MTND3P2, ARMC3, WDR31, RPS4XP6, PPIAP13, DCST2, MOGAT3, CTD-2542C24.2
